MXD1 (Homo sapiens): relations recorded in MSigDB transcription factor motif sets

MXD1 has its expression controlled by ATF3; CREB1; FOXF2; GATA1; MEIS1; SP1; STAT5A; STAT5B; TCF3.